Organism: Homo sapiens
Source: Harmonizome dataset CTD Gene-Disease Associations
Set type: disease
Association: gene-disease associations by manual literature curation
Measurement: association by literature curation

Genes (130):
VCAM1, NFKB1, CLU, CX3CL1, NFKBIA, BDNF, UGT1A8, VEGFA, IFNG, TMED9, HIF1A, RELA, SNCA, AGT, CTSB, CAT, NOS1, BCL2L1, CSNK2A1, ICAM1, TIAM2, YWHAE, FHL2, HSPA1A, PER1,
PTGS1, EGF, LITAF, IL6, GAL, CEP83, SH3GL1, JUN, CCND1, TMPRSS4, ATP5F1B, CBLN1, DAZAP1, GSK3B, GHR, HSF1, DHX30, AKT1, GAD1, POMGNT1, FLNB, FOXO1, CDKN1A, NR3C1, SLC22A1,
FOS, ADAT2, EIF1AY, KCNT1, CCL2, FGFR1, LDB2, FOSB, CXCL8, EGR2, ADORA1, PDGFA, SERTAD4, SEPTIN8, MARK1, ZNF207, JUND, CES2, PBX3, SART1, SELENOS, SLC17A8, ATE1, NAPA, IL1A,
RAB3A, BBC3, RALGAPA1, CYBA, MAP1A, CHUK, APOB, QPRT, GFM1, RDH10, EIF1AX, BCL2L11, HMOX1, ACSL1, DDIT3, PLLP, BMP2K, ART3, SAR1A, HOMER2, PHLDB1, CLK4, SATB1, RASGRF1, CNR1,
TNF, SGK1, CRYAB, UBTF, SPRED1, XBP1, KLF7, BACH2, KIF3A, HMGCS1, ME3, ATF4, GLRX3, TUBA8, CD44, ADAM19, CPNE8, CXXC5, CAP2, SERPINB1, PLEC, HINT1, DDAH2, AACS, TARS1,
COX7B, CLTB, SLK, CARHSP1, GFAP

Gene list: Exophthalmos
An eye disease that is characterized by a bulging of the eye anteriorly out of the orbit. (Human Disease Ontology, DOID_9370)
Link: http://ctdbase.org/detail.go?type=disease&acc=MESH:D005094
